positive regulation of cell migration involved in sprouting angiogenesis
Gallus gallus, Gene Ontology annotations

Any process that increases the frequency, rate or extent of cell migration involved in sprouting angiogenesis. Cell migration involved in sprouting angiogenesis is the orderly movement of endothelial cells into the extracellular matrix in order to form new blood vessels contributing to the process of sprouting angiogenesis.

Identifier: GO:0090050
Parent terms: is a positive regulation of blood vessel endothelial cell migration; is a regulation of cell migration involved in sprouting angiogenesis
Regulates: positively regulates cell migration involved in sprouting angiogenesis
Aspect: biological process
Evidence codes: IBA biological aspect of ancestor; IEA electronic annotation; ISS sequence or structural similarity

Genes annotated directly (2):
- SRPX2 (sushi repeat containing protein, X2): involved in, IBA; IEA
- FGF2 (fibroblast growth factor 2): involved in, ISS

Genes annotated directly: involved in, IEA (15):
PIK3C2A, RHOJ, ABL1, GATA2, GREM1, PLK2, AKT3, KDR, FGFBP1, JCAD, HDAC9, A0A8V0XX09, ANXA1, HMOX1, HDAC7
